# GTF2A1 (general transcription factor IIA subunit 1)

Organism: Homo sapiens
Source: TFLink, small-scale evidence

Targets (1):
- TBP (TATA-box binding protein): inferred by curator [TRRUST]; PMID 29087512, 12818428
